Therapeutic Target Database, literature-reported target

Drugs by highest clinical status
Investigative: PMID23489211C20 (inhibitor)

Function: The signaling pathway downstream of the receptor is referred to as forward signaling while the signaling pathway downstream of the ephrin ligand is referred to as reverse signaling. Receptor tyrosine kinase which binds promiscuously GPI-anchored ephrin-A family ligands residing on adjacent cells, leading to contact-dependent bidirectional signaling into neighboring cells.
EC number: EC 2.7.10.1
Class: Kinase
Synonyms: HEK12; EPH-like kinase 12; EPH homology kinase 2; EK12; EHK2; EHK-2
Gene: EPHA6
Target: Ephrin type-A receptor 6 (EPHA6)
